negative regulation of G1/S transition of mitotic cell cycle
Drosophila melanogaster, Gene Ontology annotations

Any signaling pathway that decreases or inhibits the activity of a cell cycle cyclin-dependent protein kinase to modulate the switch from G1 phase to S phase of the mitotic cell cycle.

Identifier: GO:2000134
Parent terms: is a negative regulation of mitotic cell cycle phase transition; is a negative regulation of cell cycle G1/S phase transition; is a regulation of G1/S transition of mitotic cell cycle
Regulates: negatively regulates G1/S transition of mitotic cell cycle
Child terms with annotated genes: mitotic G1/S transition checkpoint signaling (3)
Aspect: biological process
Evidence codes: IBA biological aspect of ancestor; IDA direct assay; IGI genetic interaction; IMP mutant phenotype

Genes annotated directly (12):
- E2f2 (E2F transcription factor 2): involved in, IDA PMID:12234932
- Egfr (Epidermal growth factor receptor): involved in, IMP PMID:15809036
- smo (smoothened): involved in, IMP PMID:15809036
- brm (brahma): involved in, IGI with CycE PMID:12093739
- CycG (Cyclin G): involved in, IGI with CycE PMID:21311225
- mor (moira): involved in, IGI with CycE PMID:12093739
- tefu (telomere fusion): involved in, IGI with stg PMID:18408079
- dap (dacapo): involved in, IMP PMID:15809036; IBA
- Sos (Son of sevenless): involved in, IMP PMID:15809036
- Mad (Mothers against dpp): involved in, IMP PMID:15809036
- Rbf (Retinoblastoma-family protein): involved in, IMP PMID:10022834; IMP PMID:15809036; IBA
- Rbf2 (Retinoblastoma-family protein 2): involved in, IDA PMID:12234932; IBA

Further genes annotated to more specific terms (3):
B52 CHES-1-like Mnn1
